msc
Homo sapiens, Harmonizome dataset GeneRIF Biological Term Annotations

musculin. The protein encoded by this gene is a transcriptional repressor capable of binding an E-box element either as a homodimer or as a heterodimer with E2A in vitro. The encoded protein also forms heterodimers with E2A proteins in vivo. This protein is capable of inhibiting the transactivation capability of E47, an E2A protein, in mammalian cells. This gene is a downstream target of the B-cell receptor signal transduction pathway. [provided by RefSeq, Jul 2008] (NCBI Entrez Gene Database, 9242)

Set type: biological term
Association: gene-biological term associations from literature-supported statements describing functions of genes
Measurement: association by literature curation

Genes (56):
- RUNX2 (RUNX family transcription factor 2)
- ITGA2 (integrin subunit alpha 2)
- ITGB1 (integrin subunit beta 1)
- RHOA (ras homolog family member A)
- RBL2 (RB transcriptional corepressor like 2)
- BMP2 (bone morphogenetic protein 2)
- TGFB1 (transforming growth factor beta 1)
- ALPL (alkaline phosphatase, biomineralization associated)
- CNR2 (cannabinoid receptor 2)
- MIR335 (microRNA 335)
- DLL1 (delta like canonical Notch ligand 1)
- FGFR1 (fibroblast growth factor receptor 1)
- TLR4 (toll like receptor 4)
- HMOX1 (heme oxygenase 1)
- POU5F1 (POU class 5 homeobox 1)
- PDGFA (platelet derived growth factor subunit A)
- CDCP1 (CUB domain containing protein 1)
- NT5E (5'-nucleotidase ecto)
- EREG (epiregulin)
- MET (MET proto-oncogene, receptor tyrosine kinase)
- FGF2 (fibroblast growth factor 2)
- CXCL12 (C-X-C motif chemokine ligand 12)
- WNT5A (Wnt family member 5A)
- IDO1 (indoleamine 2,3-dioxygenase 1)
- FGF4 (fibroblast growth factor 4)
- JAG1 (jagged canonical Notch ligand 1)
- SMAD2 (SMAD family member 2)
- SPINT2 (serine peptidase inhibitor, Kunitz type 2)
- TWIST1 (twist family bHLH transcription factor 1)
- HMGB1 (high mobility group box 1)
- CDH11 (cadherin 11)
- DLK1 (delta like non-canonical Notch ligand 1)
- TNFSF10 (TNF superfamily member 10)
- FPR1 (formyl peptide receptor 1)
- PGF (placental growth factor)
- SOX2 (SRY-box transcription factor 2)
- TAS2R46 (taste 2 receptor member 46)
- NGFR (nerve growth factor receptor)
- HIF1A (hypoxia inducible factor 1 subunit alpha)
- TWIST2 (twist family bHLH transcription factor 2)
- KDM2A (lysine demethylase 2A)
- BMP4 (bone morphogenetic protein 4)
- BCOR (BCL6 corepressor)
- MIR21 (microRNA 21)
- CD74 (CD74 molecule)
- CXCR4 (C-X-C motif chemokine receptor 4)
- HSP90AB1 (heat shock protein 90 alpha family class B member 1)
- EEF1A1 (eukaryotic translation elongation factor 1 alpha 1)
- RPL13A (ribosomal protein L13a)
- WNT3A (Wnt family member 3A)
- ITGA6 (integrin subunit alpha 6)
- TERT (telomerase reverse transcriptase)
- ALOX15 (arachidonate 15-lipoxygenase)
- SMAD1 (SMAD family member 1)
- NANOG (Nanog homeobox)
- FYN (FYN proto-oncogene, Src family tyrosine kinase)
